Organism: Homo sapiens
Source: DSigDB
Evidence: PubChem bioassay activity

Targets (4):
- CYP1A2 (cytochrome P450 family 1 subfamily A member 2)
- MAPT (microtubule associated protein tau)
- USP1 (ubiquitin specific peptidase 1): Potency 50.1187 uM
- VDR (vitamin D receptor): Potency 25.1189 uM

Compound: 132861-87-1
